Organism: Mus musculus
Source: Gene Ontology annotations
Aspect: molecular function
Evidence codes: IBA biological aspect of ancestor; IDA direct assay; IEA electronic annotation; ISO sequence orthology; ISS sequence or structural similarity

Genes annotated directly (3):
- Tub (TUB bipartite transcription factor): enables, IEA; ISO PMID:28154160
- Tulp3 (TUB like protein 3): enables, ISO; ISS; IEA; ISO PMID:28154160
- Iftap (intraflagellar transport associated protein): enables, IDA (occurs in testis) PMID:26703212; IDA PMID:30476139; ISS; IBA; 2 more

GO term: intraciliary transport particle A binding
Binding to an intraciliary transport particle A (IFT A) complex.
Identifier: GO:0120160
Synonyms: intraciliary transport complex A binding; intraflagellar transport complex A binding; intraflagellar transport particle A binding
Parent terms: is a protein-containing complex binding
